Disease: Inherited Creutzfeldt-Jakob disease
Species: Homo sapiens
Database: Orphanet rare diseases and associated genes
Description: A rare form of genetic prion disease characterized by typical CJD features (rapidly progressive dementia, personality/behavioral changes, psychiatric disorders, myoclonus, and ataxia) with a genetic cause and sometimes a family history of dementia.
Identifier: ORPHA:282166
Parent terms: is a Inherited human prion disease; is a Miscellaneous movement disorder due to genetic neurodegenerative disease; is a Miscellaneous movement disorder due to neurodegenerative disease

Associated genes (1):
- PRNP (prion protein (Kanno blood group)): disease-causing germline mutation(s), PMID:10790216 PMID:20301407
